Organism: Schizosaccharomyces pombe
Source: Gene Ontology annotations
Aspect: biological process
Evidence codes: IEA electronic annotation

Genes annotated directly: involved in, IEA (7):
ala1, frs2, gus1, mse1, msf1, qrs1, trs1

Further genes annotated to more specific terms (30):
dar2, dia4, drs1, frs1, grs1, gta1, gta2, hrs1, irs1, ism1, krs1, lrs1, mrs1, msk1, msm1, msw1, nrs1, prs1, rar1, slm5, SPOM_SPAC24C9.09, SPOM_SPAC29E6.06C, SPOM_SPAC4G8.09, SPOM_SPBC24C6.03, SPOM_SPCC576.06C,
srs1, vrs1, vrs2, wrs1, yrs1

GO term: tRNA aminoacylation
The chemical reactions and pathways by which the various amino acids become bonded to their corresponding tRNAs. The most common route for synthesis of aminoacyl tRNA is by the formation of an ester bond between the 3'-hydroxyl group of the most 3' adenosine of the tRNA and the alpha carboxylic acid group of an amino acid, usually catalyzed by the cognate aminoacyl-tRNA ligase. A given aminoacyl-tRNA ligase aminoacylates all species of an isoaccepting group of tRNA molecules.
Identifier: GO:0043039
Synonyms: aminoacyl-tRNA biosynthesis; aminoacyl-tRNA biosynthetic process; tRNA charging
Parent terms: is a tRNA metabolic process; is a amino acid activation
Child terms with annotated genes: tRNA aminoacylation for protein translation (35); glutaminyl-tRNAGln biosynthesis via transamidation (2)
